# ShKT domain

Organism: Caenorhabditis elegans
Source: WormEnrichr library InterPro Domains 2019
Set type: genes whose proteins contain a domain or belong to a family

Genes (18):
mab-7, mlt-7, nas-10, nas-11, nas-12, nas-13, nas-14, nas-15, nas-31, nas-32, nas-6, nas-7, nas-8, nas-9, skpo-1, suro-1, tyr-1, tyr-3
